# dyskeratosis congenita, autosomal dominant 2

Organism: Homo sapiens
Source: GenCC gene-disease validity submissions

Genes (1):
- TERT (telomerase reverse transcriptase): definitive (semidominant, Ambry Genetics); definitive (autosomal recessive, Ambry Genetics); definitive (semidominant, ClinGen) PMID:15814878 PMID:16247010; moderate (autosomal dominant, Genomics England PanelApp); 7 more

Identifier: MONDO:0013521
